CREBZF
Homo sapiens, Enrichr library Enrichr Submissions TF-Gene Coocurrence

Set type: genes that most often occur with a transcription factor in gene lists submitted by users
Resource: http://amp.pharm.mssm.edu/Enrichr

Genes (299):
ACTB, ACTN1, ADD3, AFF4, AHNAK, AHSA2P, ANKRD10, ANKRD12, ARGLU1, ARID1A, ARID4B, ARID5B, ARRDC3, ATM, ATP1B1, ATP2A2, ATRX, AURKB, AZIN1, BAZ2B, BBX, BCL2L11, BCLAF1, BHLHE40, BMPR2,
BPTF, BRWD1, BTAF1, BTG1, BTG2, CALD1, CAND1, CCND1, CCND2, CCNG2, CCNL1, CCNL2, CCNT2, CDK13, CDK6, CDKN1A, CDKN1B, CEBPB, CELSR1, CHD1, CHD2, CHD3, CHD6, CHD7, CHD9,
CHEK2, CIRBP, CISD2, CITED2, CLK4, COLEC11, CPSF6, CREB1, CREBBP, CREBRF, CTDSP2, CTNNB1, DDIT4, DDR2, DDX17, DDX3X, DDX5, DHX15, DICER1, DIDO1, DMTF1, DNPEP, DPYSL2, DST, DUSP1,
DUSP6, DYRK1A, EGR1, EIF1, EIF4A2, EIF4G2, EIF5, EP300, EPRS1, ERBIN, ETNK1, ETS1, FAM76B, FANCA, FEM1C, FNBP4, FOS, FOSL2, FOXN3, FOXO3, FOXP1, FUBP1, FUS, GLS, GPI,
HECA, HES1, HHAT, HMGB1, HMGB2, HNRNPA1, HNRNPA2B1, HNRNPA3, HNRNPD, HNRNPDL, HNRNPH1, HNRNPU, HOOK1, HOOK2, HOOK3, HSPA8, ID2, ID3, IFRD1, IGF1R, INSIG1, IRF2BP2, IRS2, IVNS1ABP, JARID2,
JMJD1C, JUN, JUNB, JUND, KLF10, KLF6, KLF9, KLHL24, KMT2A, KMT2C, KMT5B, KRAS, LBR, LCOR, LDLR, LENG8, LPP, LRIG1, LRRFIP1, LUC7L, LUC7L3, MACF1, MALAT1, MARCKS, MAT2A,
MATR3, MBNL1, MBTD1, MCL1, MDM4, MED13, MEF2C, MGA, MRPS7, MTDH, MTF2, MYC, MYCBP2, MYH9, MYSM1, N4BP2L2, NABP1, NAP1L1, NASP, NCOA3, NEAT1, NFAT5, NFIA, NFIB, NIPBL,
NKTR, NLRP6, NR3C1, NUFIP2, OGA, OGT, PAXBP1, PCF11, PCMTD1, PDPK1, PHF20L1, PHIP, PHLDA1, PIGU, PIK3R1, PIM1, PITRM1, PKN1, PKN2, PNISR, PNN, POGZ, POLR1B, POLR1G, POU2F1,
PPP1CB, PPP1R12A, PRKCSH, PRNP, PRP4K, PRPF38B, PRPF39, PRRC2C, PSIP1, PTBP2, PTEN, PURB, PXDN, QSER1, RANBP2, RBBP6, RBM25, RBM26, RBM39, RBM5, RBPJ, RICTOR, RIF1, RNPC3, ROCK2,
RORA, RPS24, RSBN1, RSRP1, RTN4, SERBP1, SF3B1, SFPQ, SLC25A36, SLC38A1, SLC38A2, SLC7A11, SMAD4, SMARCA2, SMC4, SMG1, SMIM29, SON, SOX4, SP1, SP3, SPAG9, SPTBN1, SRCAP, SREK1,
SRRM2, SRSF1, SRSF10, SRSF11, SRSF2, SRSF3, SRSF5, SRSF6, SRSF7, STAG2, STAT1, SYNCRIP, TAF1D, TARDBP, TBL1XR1, TCF12, TCF4, TFRC, THBS1, TIA1, TIAL1, TMPO, TNRC6A, TNRC6B, TOB1,
TPM1, TRA2B, TRAF3, TRIM33, TSC22D2, TSC22D3, TTC14, TXNIP, UBN2, UBR5, VEGFA, WEE1, WNK1, WSB1, ZBTB20, ZFC3H1, ZFP36, ZFP36L1, ZFP36L2, ZMYM2, ZMYND8, ZNF148, ZNF292, ZRANB2
